GO term: pore complex assembly
Species: Sus scrofa
Database: Gene Ontology annotations
Description: The aggregation, arrangement and bonding together of a set of components to form a pore complex. A pore complex is a small opening in a membrane that allows the passage of liquids and/or gases.
Identifier: GO:0046931
Synonyms: pore biosynthesis; pore formation
Parent terms: is a protein-containing complex assembly
Child terms with annotated genes: nuclear pore complex assembly (9)
Aspect: biological process
Evidence codes: IBA biological aspect of ancestor; IEA electronic annotation

Genes annotated directly (2):
- PDZD11 (PDZ domain containing 11): involved in, IBA; IEA
- PLEKHA7 (pleckstrin homology domain containing A7): involved in, IBA; IEA

Genes annotated directly: involved in, IEA (5):
ADAM10 BAD GSDMD P2RX7 TSPAN33

Further genes annotated to more specific terms (9):
- NUP107 (nucleoporin 107)
- NDC1 (NDC1 transmembrane nucleoporin)
- RTN4 (reticulon 4)
- NUP98 (nucleoporin 98 and 96 precursor)
- AHCTF1 (AT-hook containing transcription factor 1)
- NUP153 (nucleoporin 153)
- FXR1 (FMR1 autosomal homolog 1)
- TMEM170A (transmembrane protein 170A)
- NUP93 (nucleoporin 93)
